Organism: Homo sapiens
Source: Harmonizome dataset Pathway Commons Protein-Protein Interactions
Set type: interacting protein
Association: protein-protein associations from low-throughput or high-throughput protein-protein interaction data
Measurement: association by data aggregation

Genes (8):
CUL5, DCUN1D1, ELOB, ELOC, PSD, RNF7, TOE1, UBC

Gene set: RAB40C
RAB40C, member RAS oncogene family.  (NCBI Entrez Gene Database, 57799)
Link: http://www.ncbi.nlm.nih.gov/gene/57799
